GO term: tRNA wobble adenosine to inosine editing
Species: Mus musculus
Database: Gene Ontology annotations
Description: The process in which an adenosine at position 34 of a tRNA is post-transcriptionally converted to inosine. The wobble nucleoside of the tRNA sequence  (position 34) corresponds to the first position of the anticodon.
Identifier: GO:0002100
Parent terms: is a tRNA wobble base modification; is a adenosine to inosine editing
Aspect: biological process
Evidence codes: IBA biological aspect of ancestor; IDA direct assay; IEA electronic annotation

Genes annotated directly (2):
- Adat2 (adenosine deaminase, tRNA-specific 2): involved in, IDA PMID:34057470; IDA PMID:40120092; IEA; IBA
- Adat3 (adenosine deaminase, tRNA-specific 3): involved in, IDA PMID:34057470; IDA PMID:40120092
